Organism: Homo sapiens
Source: ChEA3 tissue library, lung
Content: genes co-expressed with the factor in samples of this tissue

Co-expressed genes (300):
C1QBP, MELK, MCM10, UTP14A, NUP88, RFC5, RAD51AP1, PSMD1, RUVBL1, WDHD1, TTI1, ELAC2, ERCC6L, UBE2T, RAD54B, PUS7, CDC6, PRIM1, NPM1, CDCA2, CTPS1, RAD18, TTC27, DBF4, SLC25A13,
NCAPG2, PMS2, NOL10, DDX31, HJURP, MYBBP1A, KPNA2, TFB2M, CIP2A, TRAIP, BUB1, ORC1, ALG8, LDHB, DHX37, MSH6, NOL11, MSH2, AATF, ABCF2, TUBG1, CCT4, PPAN, EXO1, TRIM37,
RFC3, UTP15, CLNS1A, RRP9, LRPPRC, WRAP53, CSE1L, CLPB, NCAPH, TRMT10C, CEP55, CKS1B, SPDL1, DDX27, WDR4, COPS3, PPAT, UBE2S, DCLRE1B, CLTA, UTP18, NOP2, RRM2, HSPA9, HNRNPC,
CDC45, DEPDC1B, SNRNP40, MTHFD1, PUM3, RAD54L, LARS2, SACK1D, TSR1, CCDC51, EFTUD2, DTL, FANCG, GSS, EXOSC3, PDSS1, RPE, FOXL2, CCDC137, HROB, SNRPA, NPM3, GRWD1, PPP1CA, TPX2,
BLM, IPO4, AURKB, KIF23, ANLN, RCC1, GAPDH, NMT1, MRPS27, CCT2, USP39, RPL35, PKMYT1, SART3, CDCA3, INTS13, PARPBP, POLQ, COA4, DLGAP5, ZC3HC1, TEDC2, DENR, PINX1, CENPO,
HSPA14, PDCD11, MRPL19, POLA1, RMND1, GEMIN5, CCNA2, NUP35, FANCB, ERI3, STOML2, RNF121, SUV39H2, DIAPH3, MNAT1, TBCE, MTIF2, HNRNPAB, OTUD6B, DEPDC1, UFSP1, PFDN2, HELLS, GFM2, REEP4,
MECR, PWP1, PPIH, REXO4, NUP155, SRPK1, PSMD14, MAK16, ALYREF, GFM1, GLRX3, EIF5A, TWNK, GBX2, RP11-22B23.1, COX10, FANCA, KIF18A, ALKBH1, AURKA, POLR1B, RNF216, KIFC1, CENPN, EBNA1BP2,
MAIP1, NUP205, EIPR1, MRPS30, MRPS35, RNGTT, TOMM5, FAF2, UHRF1, ZW10, PRKDC, HASPIN, SIGMAR1, MYBL2, POC1A, NIF3L1, NUSAP1, GPHN, GTPBP4, KIF20B, TROAP, CDCA8, CDC23, SLC16A1, VAX2,
NOC4L, POLR3F, POLR3B, MRPL24, EZH2, TIGAR, INCENP, DNAJC11, KIF2C, TRAP1, YEATS4, ACAD9, SLC5A6, PTGES2, SAE1, RACGAP1, C5orf34, POLE2, TIMM9, CDC123, STRAP, GARS1, PRPF40A, NCAPG, PCGF6,
CDC20, XRCC5, KIF15, KNSTRN, NUF2, WDR43, ZFR, KIF22, IQGAP3, CDK8, PSRC1, FIP1L1, COX6A1, NOLC1, RPS6KB2, UNG, DNAJC9, HSPE1, TOE1, WDR46, IMMT, MLH1, PHF23, TICRR, GRHPR,
HMMR, RRM1, STIP1, AC006486.9, DDX21, TOP2A, PMS2P4, RPP25, NOC3L, DLD, ZWINT, NUCLEOLIN, VCP, CTU2, NABP2, NDUFAF7, MRM1, FANCI, TBX20, IGF2BP3, RAE1, RPF1, POLR1E, RBL1, TTC4,
GOT2, SUPT16H, WDR3, TRMT61A, SF3A3, FKBP4, SF3B6, PTCD3, RRP1B, H2BC13, WDR77, DDX46, CCT3, BCCIP, SPAG5, RBM19, MAGOHB, RPAP3, DARS2, SMYD5, NDC1, ZNF786, CHTF18, MRPS16, RGS20

Transcription factor: CHCHD3 (coiled-coil-helix-coiled-coil-helix domain containing 3)
